Transcription factor: ATF2 (activating transcription factor 2)
Species: Homo sapiens
Database: ChEA3 tissue library, liver
Content: genes co-expressed with the factor in samples of this tissue

Co-expressed genes (300):
QKI, RAB21, DNAJB14, DCAF17, UBR3, SP3, CWC22, GABPA, RSBN1, MARCHF7, CNOT6L, KRIT1, CHD9, PPP4R3B, MKLN1, TRMT13, EDEM3, SWT1, SETX, SCYL2, LNPEP, PJA2, UHRF2, CTDSPL2, VPS54,
ZDHHC21, SACM1L, SMARCAD1, ZNF678, STAM2, SNX13, MIER1, TFPI, BCLAF1, USP33, TMED7, SLC10A7, LYSMD3, TTC21B, MAN1A1, MBTD1, BRAF, CASD1, TBC1D15, ZNF354C, RAB3GAP2, CDC40, TIA1, PUM2, OTUD4,
ATE1, POLK, SLC16A7, TPP2, PIKFYVE, FOXN2, LIN54, LCORL, ERBIN, ARPP19, ZNF800, EXOC5, BNIP2, KLHL8, CAPN7, AHCTF1, SLC30A6, LYST, RPS6KB1, STXBP3, RC3H1, SMAD4, ALG10B, RINT1, UBN2,
UBE2J1, XRN1, GPBP1, ZBTB11, TSGA10, RANBP6, N4BP2, TYW5, PHKB, SLC25A40, RAB28, MED23, PEX1, SENP6, MCM9, ZNF141, SPAST, ARL5A, WDR7, CGGBP1, DMXL1, MAN1A2, ZNF24, FAM13B, CEP85L,
FHIP2A, RICTOR, SERINC3, MCFD2, SHOC2, UFL1, HBP1, CSNK1G3, ZNF41, RP11-632K20.7, RFX3, KIAA1143, CARF, AP5M1, MON2, EDEM1, MAP3K5, NEK1, INTS2, POT1, WASHC4, ANKAR, RO60, APLF, PCGF5,
HIPK3, ZNF510, DNAJC27, PRKAR1A, FYTTD1, CAB39, MAP3K2, PRPF40A, AASDH, USP10, SLMAP, MORC3, PIK3C3, ATAD2B, NFAT5, INO80D, ROCK2, PAPOLG, EPS15, USP25, BIRC6, TENT4B, SMC5, SPCS3, FBXL4,
KRR1, PTAR1, TRNT1, ERCC6L2, LATS1, ARL8B, CYLD, USP37, ZNF654, STAU2, TOPORS, NUS1, SLC25A46, SLC35F5, TASOR2, MAP3K7, ZFYVE16, PHC3, CREB1, RLF, RNGTT, LCOR, UTRN, METTL25, ACAP2,
TRIP11, OSBPL8, CCNT2, PBRM1, PDK1, MAPK8, AFTPH, ZBTB41, SENP7, CREBRF, PMS1, STRN, EEA1, AMD1, TBC1D23, USP45, UBA6, ZNF594, PWWP2A, CNOT2, PIK3C2A, UBE2W, FBXO11, ETNK1, IPO11,
CNOT4, TRMT11, SDE2, SCAF11, CLOCK, LTN1, ZC3H7A, OR7A19P, AGFG1, ZNF484, EFCAB13, GOLGA4, MAP4K5, ZNF12, LEMD3, AASDHPPT, NAMPT, ZZZ3, FXNP2, OPA1, RC3H2, RRN3, SLAIN2, DISC1, ZMYND11,
PPP4R2, USO1, GCNA, ASNSD1, IBTK, PHF10, GNA13, LPGAT1, MAP3K4, NAPG, PCM1, RUFY3, ZNF254, SIKE1, WDFY1, GTF2A1, ZNF148, UTP25, ZNF721, ZNF708, THUMPD1, DPP8, ZDHHC20, REV3L, PGGT1B,
PRKAA1, KRR1P1, AGPS, CCSAP, CTD-2623N2.3, WDR26, CLASP2, TRAF6, DYRK1A, NAA16, RNF38, TBK1, USP6NL, HYCC2, LIN7C, PAPOLA, MFAP3, KIDINS220, AGGF1, APC, CHUK, EPM2AIP1, GPATCH11, UBE2D3, STXBP4,
MOB1A, SKINT1L, CDC14A, HSPA13, ZNF441, DICER1, LMAN1, CLASP1, LMBRD2, ZNF470, PIK3CB, TAB2, NGLY1, OSTM1, AKAP10, DCTN4, BLTP3B, SP4, VCPIP1, ZNF225, USP34, RSPRY1, JAK2, API5, PGAP1
